Organism: Xenopus laevis
Source: Gene Ontology annotations
Aspect: biological process
Evidence codes: IEA electronic annotation

Genes annotated directly (3):
- drd2.L (dopamine receptor D2 L homeolog): acts upstream of or within, IEA
- drd2.S (dopamine receptor D2 S homeolog): acts upstream of or within, IEA
- rapgef4.L (Rap guanine nucleotide exchange factor 4 L homeolog): acts upstream of or within, IEA

Further genes annotated to more specific terms (36):
adcy8.L, adcy8.S, atp13a2.L, crhr1.2.S, fgf8.L, fmr1.L, fmr1.S, foxo1.L, gck.L, gip.L, gip.S, golph3l.L, golph3l.S, htr1a.L, htr1a.S, ier3ip1.L, pofut3.L, rab3d.L, rab3d.S, rhbdf1.S, rhbdf2.L, rhbdf2.S, scamp5.2.L, scamp5.2.S, scg5.L,
snca.L, snca.S, stxbp1.L, stxbp1.S, syt11.S, syt4.L, syt4.S, syt7.L, tfap2b.L, wls.L, wls.S

GO term: regulation of secretion by cell
Any process that modulates the frequency, rate or extent of secretion by cell.
Identifier: GO:1903530
Synonyms: regulation of cellular secretion
Parent terms: is a regulation of cellular process; is a regulation of secretion
Regulates: regulates secretion by cell
Child terms with annotated genes: regulation of extracellular matrix constituent secretion (1); regulation of exocytosis (10); regulation of hormone secretion (12); regulation of neurotransmitter secretion (2); regulation of catecholamine secretion (2); regulation of protein secretion (18); negative regulation of secretion by cell (9); positive regulation of secretion by cell (14)
